RAB11FIP1 (Homo sapiens): relations recorded in curated interaction databases

RAB11FIP1 interacts with AATK (IntAct/BioGRID) [PMID 35384245]; ACE2 (BioGRID) [PMID 34709727]; AIMP1 (BioGRID) [PMID 34638806]; AR (BioGRID) [PMID 32814769]; ASAP1 (BioGRID) [PMID 18685082]; ATG16L1 (BioGRID) [PMID 30196744, 37689310]; ATG9A (BioGRID) [PMID 34369648]; BAIAP2 (IntAct/BioGRID) [PMID 26496610]; BRD3 (BioGRID) [PMID 31753913]; CALCOCO2 (BioGRID) [PMID 33545068]; CAV1 (BioGRID) [PMID 34079125]; CBY1 (IntAct/BioGRID) [PMID 27173435]; CDC42 (BioGRID) [PMID 31871319]; CEP43 (IntAct/BioGRID) [PMID 26638075]; CFTR (IntAct) [PMID 36012204]; CTBP2 (IntAct/BioGRID) [PMID 26496610]; CTSC (BioGRID) [PMID 35831314]; CXADR (BioGRID) [PMID 34079125]; DDX5 (BioGRID) [PMID 35831314]; DIPK2A (IntAct) [PMID 29666759]; DNAJC5 (BioGRID) [PMID 33957083]; DYNLT1 (BioGRID) [PMID 26638075]; EBAG9 (BioGRID) [PMID 34079125]; EGFR (IntAct/BioGRID) [PMID 35384245]; EPHB6 (IntAct/BioGRID) [PMID 35384245].
RAB11FIP1 interacts with ESR1 (IntAct/BioGRID) [PMID 31527615]; ESR2 (BioGRID) [PMID 29509190]; FAM217B (BioGRID) [PMID 26186194]; FANCD2 (BioGRID) [PMID 31180492]; FGFR1 (IntAct/BioGRID) [PMID 35384245]; FGFR4 (IntAct/BioGRID) [PMID 35384245]; FHIP1A (IntAct) [PMID 34882091]; FLCN (BioGRID) [PMID 28656962]; FLOT1 (BioGRID) [PMID 34079125]; IFITM1 (BioGRID) [PMID 34709727]; IFITM3 (BioGRID) [PMID 34709727]; IKBKG (IntAct/BioGRID) [PMID 26496610]; IQCJ-SCHIP1 (BioGRID) [PMID 33961781]; JUN (IntAct) [PMID 25609649]; KCNJ2 (IntAct) [PMID 32541000]; KCNK3 (IntAct) [PMID 36012204]; KLC1 (IntAct/BioGRID) [PMID 26496610]; KRAS (BioGRID) [PMID 30639242, 34079125]; LAMP1 (IntAct/BioGRID) [PMID 29568061]; LAMP2 (BioGRID) [PMID 34079125]; LAMP3 (BioGRID) [PMID 34079125]; LAMTOR1 (BioGRID) [PMID 34079125]; LCK (BioGRID) [PMID 34079125]; LYN (BioGRID) [PMID 34079125]; MARCKS (BioGRID) [PMID 34079125].
RAB11FIP1 interacts with MCM5 (BioGRID) [PMID 35831314]; MMAB (BioGRID) [PMID 33961781]; MRPL48 (BioGRID) [PMID 35831314]; MSTO1 (BioGRID) [PMID 35831314]; NAA10 (BioGRID) [PMID 35831314]; NOLC1 (IntAct/BioGRID) [PMID 28514442, 33961781]; NOTCH2 (BioGRID) [PMID 34638806]; NTRK1 (IntAct/BioGRID) [PMID 35384245]; NTRK3 (IntAct/BioGRID) [PMID 35384245]; OCLN (BioGRID) [PMID 34079125]; PASK (IntAct) [PMID 21418524]; PDGFRA (IntAct/BioGRID) [PMID 26496610]; PIGR (BioGRID) [PMID 34638806]; PIP4K2A (IntAct/BioGRID) [PMID 28514442]; PPP1CC (BioGRID) [PMID 35831314]; PTPRH (IntAct/BioGRID) [PMID 27880917]; PTPRJ (IntAct/BioGRID) [PMID 27880917]; RAB11A (IntAct/BioGRID/HPRD) [PMID 11495908, 11786538, 17353931, 26496610, 28514442, 29568061 and 4 more]; RAB11B (IntAct/BioGRID) [PMID 11495908, 26186194, 28514442, 33961781, 35271311]; RAB11FIP2 (BioGRID) [PMID 12364336]; RAB11FIP5 (BioGRID) [PMID 34638806]; RAB14 (BioGRID) [PMID 19702578]; RAB25 (BioGRID) [PMID 11495908, 37232246]; RAB35 (BioGRID) [PMID 34079125]; RAB4A (BioGRID/HPRD) [PMID 11786538, 34079125].
RAB11FIP1 interacts with RAB5A (BioGRID) [PMID 34079125]; RAB9A (BioGRID) [PMID 34079125]; RAC1 (BioGRID) [PMID 31871319]; RAC2 (BioGRID) [PMID 31871319]; RAC3 (BioGRID) [PMID 31871319]; RASSF8 (IntAct/BioGRID) [PMID 26496610]; RELT (IntAct/BioGRID) [PMID 26186194, 28514442, 33961781]; RFFL (BioGRID) [PMID 30659120]; RHOA (BioGRID) [PMID 31871319]; RHOB (BioGRID) [PMID 31871319, 34079125]; RHOC (BioGRID) [PMID 31871319]; RHOD (BioGRID) [PMID 31871319]; RHOG (BioGRID) [PMID 31871319]; RHOH (BioGRID) [PMID 31871319]; RHOJ (BioGRID) [PMID 31871319]; RHOQ (BioGRID) [PMID 31871319]; RHOU (BioGRID) [PMID 31871319]; RND2 (BioGRID) [PMID 31871319]; RNF128 (BioGRID) [PMID 32614325]; RNF26 (BioGRID) [PMID 32614325]; RPA1 (BioGRID) [PMID 35831314]; RPA2 (BioGRID) [PMID 35831314]; RPL34 (BioGRID) [PMID 33961781]; S100B (BioGRID) [PMID 33961781]; S100P (BioGRID) [PMID 33961781].
RAB11FIP1 interacts with SCHIP1 (BioGRID) [PMID 33961781]; SDC3 (BioGRID) [PMID 27880917]; SFN (IntAct/BioGRID) [PMID 36931259]; SLC3A2 (BioGRID) [PMID 34638806]; STX6 (BioGRID) [PMID 34079125]; STX7 (BioGRID) [PMID 34079125]; TAX1BP1 (BioGRID) [PMID 33545068]; TCTE1 (IntAct) [PMID 26638075]; TDG (BioGRID) [PMID 35831314]; TFG (BioGRID) [PMID 35831314]; TOM1 (BioGRID) [PMID 35831314]; TRIM21 (BioGRID) [PMID 34638806]; TRIM25 (BioGRID) [PMID 29117863]; UBA6 (BioGRID) [PMID 35831314]; VIRMA (BioGRID) [PMID 29507755]; XPO1 (BioGRID) [PMID 26673895]; YWHAB (IntAct/BioGRID) [PMID 24255178, 35271311, 36931259]; YWHAE (IntAct/BioGRID) [PMID 17979178, 35271311, 36931259]; YWHAG (IntAct/BioGRID) [PMID 28514442, 33961781, 35271311, 36931259]; YWHAH (IntAct/BioGRID) [PMID 17979178, 28514442, 33961781, 36931259]; YWHAQ (IntAct/BioGRID) [PMID 36931259]; YWHAZ (IntAct/BioGRID) [PMID 28514442, 36931259]; ZFPL1 (BioGRID) [PMID 34079125]; ZRANB1 (BioGRID) [PMID 35944360].
RAB11FIP1 is in a complex with RAB11A (CORUM) [PMID 15181150].